Organism: Homo sapiens
Source: Probes & Drugs

Targets (5):
- ALDH1A1 (aldehyde dehydrogenase 1 family member A1): biochemical pActivity 4.45
- CNR2 (cannabinoid receptor 2): biochemical pActivity 7.04
- GPR55 (G protein-coupled receptor 55): biochemical pActivity 6.1
- KMT2A (lysine methyltransferase 2A): biochemical pActivity 4.7
- MEN1 (menin 1): biochemical pActivity 4.7

Compound: PD226710
